# selenate reductase activity

Organism: Rattus norvegicus
Source: Gene Ontology annotations
Aspect: molecular function
Evidence codes: IDA direct assay

Catalysis of the reaction: 2 e(-) + 2 H+ + selenate = H2O + selenite.

Genes annotated directly (1):
- Txnrd1 (thioredoxin reductase 1): enables, IDA PMID:20810785

Identifier: GO:0033797
Parent terms: is a oxidoreductase activity
